# {breast cancer, susceptibility to}

Organism: Homo sapiens
Source: Harmonizome dataset OMIM Gene-Disease Associations
Set type: phenotype
Association: gene-phenotype associations by literature evidence for phenotype-causing gene mutations
Measurement: association by literature curation

Genes (8):
- ATM (ATM serine/threonine kinase)
- BARD1 (BRCA1 associated RING domain 1)
- CHEK2 (checkpoint kinase 2)
- HMMR (hyaluronan mediated motility receptor)
- PALB2 (partner and localizer of BRCA2)
- PHB1 (prohibitin 1)
- RAD51 (RAD51 recombinase)
- XRCC3 (X-ray repair cross complementing 3)

Link: http://www.omim.org/entry/114480
